Transcription factor: ZNF229 (zinc finger protein 229)
Species: Homo sapiens
Database: ChEA3 tissue library, all tissues
Content: genes co-expressed with the factor in samples of this tissue

Co-expressed genes (300):
KCNK16, ODAD2P1, SLC37A4, WSCD2, RBM18, ZNF329, ZFP28, VMA21, KCNK3, GCK, SLC2A13, CLCA3P, SYNGR4, ABCA10, SLC25A34, ZNF35, FXYD2, RP11-15J10.9, DLG1, AC080125.1, PGAM1P4, MTCYBP32, WDR35, FBXO36, DECR1,
RNF186, DSCAML1, GOSR2, RNF26, AL356053.1, CYYR1, RHOT1P3, RP11-57B24.1, DLGAP4, CTPS2, OR11N1P, SCGN, DMAP1, PCLO, WDR11, CUL4B, ATP5PBP5, FBXW11P1, NEUROD1, AKR1C8, RP11-835E18.4, APPBP2, ACAT1, PRKAR2A, HADH,
ATG4A, CYP4F32P, SS18, RPS15AP3, RP11-241F15.3, ACCSL, AP000641.1, QPCT, AL109923.1, KLC3, KPNA7, NPTX2, NLRP9, SCG5, TP53BP1, ZNF33B, DDI2, ERMAP, IQCH, TUBB7P, FAM167A, COPB2, OOEP, TUBB8P7, ARF4,
NLRP4, BOD1, H1-8, GAD2, RALGPS1, STK3, AK4P1, PIRT, TUBBP5, HEPACAM2, NLRP13, TIPIN, KHDC3L, NLRP11, ZNF835, ZNF257, MKRN6P, XPNPEP3, GTF2A1L, ZNF840P, RP11-259P15.4, BLCAP, GDF9, C19orf18, ZKSCAN4,
TNFAIP1, EBLN1, RPSAP9, EZHIP, ACTL8, AFF4, FUT1, TUBB8P4, FAM228A, RP11-567O18.1, UNGP3, RPRD1A, RNF180, RP4-700A9.1, TRIM77, ZNF84, ZFP90, ZNF132, WEE2, GOLT1A, POU2F2, TPRXL, XKR7, PRPF40B, SLC30A4,
POLR2M, IQUB, DPPA3, FBXW8, BCL2L10, SOHLH2, TERF1P2, KLF7, MAGED4, CFAP58, RP11-452K12.6, DMRTB1, AURKC, TUBB8, FCF1P5, TUBB8P9, FNBP1L, CENPS, ZNF252P, TTC39C, MOB1B, CTD-2562G15.2, ZNF853, DDX59, MAGED1,
SLC7A8, RP11-281O15.7, NCKAP1, RP11-545M17.3, TECTA, TSPAN13, AC090945.1, ZNF658, MAGED2, ZAR1, ARL1, GEMIN5, PABPN1L, ADGRA1, TTC34, ZNF649, CREB3, IQCJ, TIMM10B, SH2D4A, RP3-454G6.2, INS, ZAR1L, C11orf40, UFL1,
FAM220A, THOC3, RTL10, SCAMP1, SCAPER, NEO1, HCFC2, DPF2, STRAP, EIF4BP3, CACFD1, ZBTB14, RAB23, HSF2BP, TRIM39, MAGED4B, CDH2, ETFDH, HMGN1P28, ADAD1, TMED11P, WDR41, TDRD1, TAX1BP1, PRDM10,
ATF7IP, RP11-537I16.2, CRMP1, PLCB1, XXBAC-B562F10.11, MFSD8, LHFPL6, RP1-21O18.3, CTC-512J12.7, FIGLA, GOLGA5, RP11-533F5.2, SLC35B4, ZBTB21, SUGCT, PDE6C, CCNB3, REC114, SPAG16, THOC1, DHRS7, CELP, DPPA5, HNRNPA1P8, PDCL3,
TIAM1, FAM13A, ZP4, NUP35, BMERB1, EXD2, OR8G5, ZFP62, DYNC1LI2, RP1-253B10.1, TUBB8B, HDGFL1, RP11-162G10.1, PCP4L1, ZSWIM3, BTG4, HSD17B12, MEIS3, LRRTM4, CKMT1A, RPLP1P13, C6orf15, CNTN4, SPDL1, PROSER1,
SLC6A5, IGHVII-30-43, SPART, RUFY3, ZNF778, ZNF354C, CACNA2D1, PRPSAP1, MBTPS2, CAPN13, KCNJ11, IWS1, CH17-260O16.1, ZNF549, TMEM198, TMEM67, NREP, NPM2, YES1, OOSP2, ARMC2, RP11-652G5.1, INTS12, RPS20P33, TP53TG3D,
PJA1, NPAS3, NSUN6, DNMT1, AC068134.10, DDR2, KBTBD7, COG6, PTCHD3P1, DPP6, APC, SCFD1, JPH4, GRM8, CERK, ZFPM2, ZMYM2, ZNF624, SEMA6D, NONOP2, HEPN1, RP11-792A8.3, FAM197Y8, DDX19A, SERTAD4
